# unc-86 (Transcription factor unc-86)

Organism: Caenorhabditis elegans
Source: TFLink, small-scale evidence

Targets (1):
- ric-4 (Synaptosomal-associated protein): inferred by curator [ORegAnno]; PMID 14529613, 26578589
